BRD4 (bromodomain containing 4) (part 9 of 18)
Homo sapiens, GTRD 20.06

Method: at least one ChIP-seq meta-cluster of the factor in the promoter, -1000 to +100 bp from the transcription start site

Bound genes, continued:
ARHGAP35, RPS11P2, AP001970.1, AP001372.1, SNORA73A, AL138831.1, LOC391713, ANP32E, ENSG00000260526, ENSG00000280345, ENSG00000280828, AC010463.2, DDC-AS1, AC013733.1, NAMPTP3, SLC38A6, ENSG00000259669, MRM3, ENSG00000215493, CPAMD8P1, MACF1, LOC100131736, ENSG00000239626, ENSG00000279066, SFXN2,
PHB1P4, KMT2A, SREK1IP1, RNF168, LINC01901, EHBP1L1, DNM3-IT1, CEACAMP10, GXYLT1, IGSF8, ENSG00000253924, SNORA74A, PYROXD1, ENSG00000224273, UGT2A3P7, ENSG00000280148, SLC39A13-AS1, BHLHE23, FHL1P1, ENTPD4, KCNN3, CCDC178, MTND6P3, RNU6ATAC24P, MGAT4C,
MIR3945, NKX2-5, KAT6A, ENSG00000232894, ANKRD44, VAMP4, GPR3, ZBTB21, EMG1-1, PRPSAP2, ENSG00000258765, LINC01456, RPL37A, ENSG00000235205, RNF8, UPRT, NUP210, VN1R90P, THSD7B, TEPSIN, MIR6126, AC005042.2, FHL5, LOC124900433, SMIM20,
AC004156.1, STPG2-AS1, LINC01285, RNA5SP151, ENSAP1, TMEM231, ENSG00000279413, ENSG00000252190, NIFKP3, AC064807.2, MIR6729, RNU6-905P, ENSG00000282728, PGLYRP1, MPP7, SUN3, CPPED1, AL031587.4, ENSG00000220986, ENSG00000261242, CHD6, LOC124902727, AC104653.2, MET, ENSG00000240535,
RNU6-310P, RNU6ATAC12P, MYBPC3, RCOR1, LINC03102, DYNLL2, TFDP2, PP12613, AC104316.2, USO1, IGHJ2, AIMP1P1, MIR4706, B3GALT5-AS1, TTC33, TRBV7-1, TRPV1, IQSEC3P2, PROK2, ARHGEF11, ENSG00000224607, H2BC27P, LOC124904686, RN7SL612P, MIR4296,
ENSG00000241255, ENSG00000164053, ACOT6, ENSG00000238189, TRBV14, AL365273.1, SLC4A4, AC093865.1, UBE2V2, ENSG00000234967, CCDC91, PRDM16-DT, ENSG00000255807, PCDHGA6, ENSG00000215399, BLOC1S3, NIPSNAP2, ZFP62, LOC124903275, LOC124904917, ENSG00000258421, MFAP2, SPRY3, ENSG00000234391, NUP85,
DYNC2I2, AP000721.2, CAPS2, PDCD6IP-DT, AGMO, AL356361.2, ENSG00000254246, ENSG00000249207, AURKBP1, ENSG00000213232, CHIC2, NOL4L, HAT1, MIR5580, AC011632.1, ENSG00000250080, MIR5694, ENSG00000225264, ENSG00000227814, RBAK, RPL34P6, LOC124906147, MTRR, ENSG00000228499, AC011815.2,
TGFB1, ENSG00000280128, SNORD83A, SNAI1, LINC01972, ENSG00000253186, APCDD1L-DT, FBXO38, LINC02071, TPTE, AL132801.1, HABP4, ENSG00000224080, SLC66A1, ERV3-1, RPL31P16, AC092794.1, LINC00492, ILDR2, PRDX6-AS1, LBX2-AS1, AC010976.1, CFAP141, MB, ATP6V0E1P1,
LOC105377858, ABCD3, ENSG00000251675, ENSG00000267185, RPL9P16, ENSG00000279176, SLC18A2, AL499627.2, AC021382.1, SEMA6A-AS1, TUBA8, ENSG00000218730, AC105415.1, TUBA3FP, RHEB, RN7SL689P, TRAJ20, ENSG00000226886, AL137078.2, OGN, ENSG00000227495, MIR339, ENSG00000173366, NAV1, MIR6863,
FOXD2, SCARNA21B, TDP2, RNU6-778P, MAGEB17, SZT2-AS1, LINC02101, DGKK, KCNN2, ENSG00000269274, ENSG00000186152, USP43, AC034206.1, LCDR, MRPS5P4, MSR1, ENSG00000258887, UBAP2, ENSG00000240033, DOK5, LOC105373974, TPK1, AP001628.2, AC025566.1, TXLNA,
NKAIN4, ICAM1, SNORD74B, FAM178B, ENSG00000283618, ENSG00000254886, RNVU1-26, ENSG00000215067, AC005828.3, HMX2, SPSB1, RPL31P34, FOXN2, YOD1, LOC100288172, EGFR, TMEM210, MED18, LINC00486, MIR4752, PPM1B, ZNF273, ASTL, ACTR5, LOC100421468,
KCNJ9, AC022558.3, ENSG00000229165, IGLON5, MIR3529, AL359237.1, AP001178.1, ENSG00000230663, TRIP12, ENSG00000264545, KLK10, RNU6-420P, TRBV21-1, ENSG00000214204, MTND1P32, OSGEPL1-AS1, AC006115.1, ZCRB1, ENSG00000270562, BLOC1S5, LRP1, HOXD9, ZNF230-DT, ENSG00000268510, ENSG00000233806,
AC011284.1, DDX51, TM6SF2, AC122136.1, ITGA11, ENSG00000224341, EML4, ZBED11, MFAP3, LCA5L, APOBEC2, RAB20, ENSG00000224104, SCPPPQ1, ENSG00000215909, CYP2A7P2, HTT, ENSG00000231795, STAT4-AS1, MIR132, C12orf42-AS1, NFATC4, GREB1L-DT, LINC00373, CDH13-AS2,
ENSG00000180581, ANKRD18FP, ENSG00000229167, EDF1, ABCG4, RNU6-1034P, CT75, CYLD, ENSG00000228036, MIR6774, ENSG00000279469, CD244, RAB22A, YY1, SEC22B, FOXP4, FBXO27, ENSG00000257503, ACKR1, MAP3K2-DT, TBC1D17, AL133243.1, NUCB1-AS1, PSMA3-AS1, PCYT1A,
BRWD1P3, ENSG00000257497, ENSG00000237398, CIMIP5, C19orf12, AC093283.1, RPS3P6, KIF4A, RNF128, CYYR1-AS1, ZNF213-AS1, COL1A1, ENSG00000239792, ENSG00000258507, GAK, LEMD1-AS1, ATP2A1, ENSG00000236928, AC018529.1, ENSG00000230299, PRAME, RNU6-433P, MIR5708, POLH, CHRNA7,
PRKCQ-AS1, TBC1D3P1-DHX40P1, ENSG00000253227, MIR3659HG, RNU6-927P, ENSG00000279711, NXPH4, KLB, COX5B, SPIRE1, KDM5B, AC073052.2, TSC22D2, TCN2, ENSG00000271484, LOC124900193, PROSER1, ST13P15, VCPIP1, SPAAR, S100A2, AL592078.1, KBTBD11-OT1, CCDC89, ACTR8,
LAMA5-AS1, ENSG00000231933, ATP5MC2, ENSG00000283316, LOC153910, ECPAS, SLC51B, CNOT4, ODAD2, AC010654.1, RPL6P23, ENSG00000248821, ENSG00000250611, RNASE7, ENSG00000244255, NLRX1, SAMD11P1, ENSG00000235354, RN7SL623P, ENSG00000177738, OR2W1-AS1, LOC124900377, WDR70P1, ENSG00000230953, RNU4-2,
ENSG00000244331, AC011601.1, ENSG00000228318, DEFB122, AC099329.1, GGACT, ENSG00000254105, TWIST2, LINC01619, IGHV3-66, C1orf162, NME1, ENSG00000243479, PRH2, FLJ13224, RN7SL400P, NUAK2, DTNA-AS1, USP49, RNU7-137P, PTPRC, SLC22A31, AL606760.2, SMIM9, AC129510.2,
MAGEF1, TSGA13, PDE7B, ALPK3, ENSG00000241810, ENSG00000236035, ENSG00000272779, FCHO1, BOK, AC013480.1, MIR7845, LRRN4CL, KRTAP9-10P, MRPS17P5, TNS1-AS1, AC137630.3, B3GNT4, ENSG00000232220, LOC101928230, RAB13, CATSPER4, RBISP5, AC010307.3, HLA-L, TMEM202,
ENSG00000250634, ZNF668, TULP1, GALNT13, GGPS1, TACR1, TBX5, ENSG00000234717, ENSG00000270929, ENSG00000236165, RANBP2, LITATS1, ENSG00000213082, EEF1G, SNF8, AL662889.1, ENSG00000249333, RNU6-880P, MRPL42P6, SLC25A3, ENSG00000229492, ENSG00000280242, ZNF792, LOC100506444, ENSG00000248640,
RIGI, SNORD8, NOP56, PRLR, MIR548H3, AC025265.2, ENSG00000249514, DOP1A, ENSG00000168129, SMIM23, IDH3A, FGF20, ENSG00000277553, AP001381.1, AC026740.1, ZNF213, PRPF40A, ENSG00000213525, PRRT1B, ENSG00000271040, LOC105374971, AC011484.1, USP9X, HR, AL450992.1,
Z96074.1, SLC9A4, BBS5, CAPS, ENSG00000279333, ARFGEF1, ENSG00000278902, CCSER2, LOC101927413, AC092127.1, PPEF1-AS1, AC004148.1, ENSG00000267312, ATF7IP, BCAT1, SLC7A10, ZBTB49, LINC02519, ENSG00000265179, AMACR, REP15, PHEX-AS1, ITGAM, PHETA2, TOMM7,
LOC124900531, CCDC137, TTC7B-AS2, DCDC2, RNU6-506P, MED14, ENSG00000257199, CCDC12, HIPK1, ENSG00000277496, ENSG00000213209, ZCCHC14, AC079340.1, FAM107A, SH3BGRL2, LINC-PINT, MIR4425, KLRF2, SLC25A6, TNFRSF6B, RN7SL356P, PLEKHF2, LINC02175, CDR2L, IL1B,
RPL18P5, MIR4655, PDCD1, LINC01479, HMGN1P9, IGKV4-1, RNU6-120P, LOC101929538, CLSTN3, LUARIS, VRK1, ENSG00000273997, UBL4A, AL133445.2, WFDC2, PRICKLE4, BTBD7, BAG1, SDR16C5, ENSG00000243621, ENSG00000255760, AC134775.1, AC027682.6, LOC124902940, LINC02130,
CPE, AC023034.2, DRC4, CSF3, RPL18P8, MVP, FNBP1, ENSG00000256948, ENSG00000259609, LINC02159, LAMB3, PEX14, ENSG00000257848, AC018904.2, APOD, EDRF1, TMEM109, CYP4F22, GDNF, ENSG00000280420, DOK1, CACNA1C-AS4, AF131215.5, NRXN2, SYCE1,
LINC02194, SRD5A3-AS1, LRRC37A5P, AC007128.2, RNU6-49P, CALM1, AP005436.1, RPL23AP50, ZFAS1, TRRAP, HCAR3, ENSG00000275908, EI24, SBF1P1, ENSG00000279703, TRAF5, VSTM2A-OT1, AP005229.2, ENSG00000267002, TBXT, ATXN7L3-AS1, CFAP221, SLC39A12-AS1, OASL2P, M1AP,
LINC01707, AC099066.1, CASP6, AL133243.3, H2AC2P, LAT, MOB1AP1, PGRMC2, GLTP, ENSG00000264058, IGLV3-25, DIS3L, TUBB8P1, ENSG00000228098, AL445222.1, ENSG00000267416, MIR6786, ZPLD2P, AL050343.2, ZPR1, AL450267.1, INE1, TAF9BP2, ENSG00000255515, GOLGB1,
TJP3, UBN1, TRAJ28, RWDD1, RNF24, TXNRD2, IMPDH2, SUV39H1, CENPF, CST9, CAMSAP3, SLC17A6, LINC01915, CAV3, AC113615.1, LINC01356, ZNF823, CNTNAP3B, AL450469.1, BCAR4, EEF1B2P2, ENSG00000279964, EMP2, RAB3GAP2, LOC124906196,
AC133550.3, TXNL1P1, ENSG00000249332, ENSG00000269680, ETV3, ENSG00000226912, ONECUT3, ENSG00000260219, RIDA, NAXE, AC103876.1, ENSG00000215105, RN7SL417P, ENSG00000187988, ASTN1, SERPINI1, UGT1A6, AC005972.1, ENSG00000251553, EFHD2, CABP7-DT, MUC22, ENSG00000262031, KCNRG, CTHRC1,
HDAC3, ENSG00000228161, RPL7AP50, AL358937.1, NR1I3, ENSG00000280450, AL138916.2, CBLC, U4, ENSG00000174930, UBASH3A, OXSR1, UNC45A, UAP1, IDI1, ENSG00000133961, HSPE1P27, NIPA2, AC117473.1, H3P41, VSIG1, ENSG00000166848, CLDN14-AS1, ENSG00000224162, ENSG00000225216,
RNU6-219P, TRIM27, RETREG1, AL136418.1, KCNC1, ENSG00000254732, WBP2, AC116914.1, AC005837.4, SDHAP3, MIR6731, ZNF83, ENSG00000271779, DLGAP5, IGFBP4, PSAT1P3, TSG101, HOXC6, MACROH2A1, ENSG00000253991, MTCO1P55, AC009432.1, SOX8, ZNF626, AC096920.1,
LINC01164, AL390961.1, AC009090.1, TNRC6C, ATOH7, VAMP5, AC012557.1, ENSG00000260165, MIR7152, PLOD2, STX18P1, DHX8, TBCC, NUP98, AC074254.1, UBA2, LOC105374974, ABRACL, RPS3AP10, AC244034.2, HAUS3, OSTM1-AS1, AC022079.1, DNAJC5B, PDE1A,
ENSG00000273433, MEP1A, ENSG00000224476, PAX1, N4BP2L2-IT2, VLDLR-AS1, CEP192, MIR6865, LINC01107, EGFL7, PRSS47P, IGHVIII-47-1, RPS10P14, AP002856.3, AL731563.3, TEAD3, ENSG00000244076, ENSG00000280105, CYKILR, IGLJCOR18, NSUN5P2, RN7SL822P, LHX5, NOXO1, ENSG00000254607,
CRNKL1, ENSG00000278217, LINC00667, WDR26, MIR7155, MRTO4, AF124730.1, AC073115.1, ARB2A, ENSG00000227008, PPM1AP1, AC145124.1, MIR27B, MIR3939, SNORA63C, ENGASE, MIR550A2, MIR4268, MIR3161, AC116312.1, PLS3, TMEM269, ENSG00000223741, HNRNPA1, LOC124904535,
UHRF2, ENSG00000197536, UIMC1, EIF5A, STX6, HSF4, DLGAP2, MIR553, AC003102.1, HCRT, C2-AS1, ENSG00000261884, AL023881.1, SERPINB9, ENSG00000261326, PIP, TMBIM4, ENSG00000188086, AC096736.1, BIRC6, SMO, LINC03033, RPS2P21, ENSG00000273398, PDSS1,
RNASE2, OR13E1P, ITGA2, YDJC, HYI, CD22, CASQ1, LYRM4, ENSG00000240970, ENSG00000236814, CXCR5, EHMT2-AS1, ENSG00000214796, DMAC1, LINC01299, ENSG00000255113, LOC101926907, SRSF10, ENSG00000211676, IZUMO4, ENSG00000276897, ENSG00000250264, AL157871.6, PTK7, SLC2A8,
AC008280.3, PLCXD1, FAM236C, OR51A8P, UHRF1, ENSG00000250191, ENSG00000234814, AP001062.1, AC068672.1, SSBL6P, ZNF180, HLA-DPB2, AC012615.2, IFT74, CEDORA, STK3, ENSG00000230546, RNY1P8, ENTPD2, RAB39B, LOC101928682, ENSG00000249338, GALNT15, HSP90AB3P, MRTFA-AS1,
ENSG00000258935, HMGB1P5, RPL5P16, DPH1, ENSG00000226445, RAMP1, ENSG00000233313, ENSG00000278953, AC024681.2, ENSG00000236616, PTPRN, TMEM18, ENSG00000283133, AC107294.3, AC126773.6, ENSG00000232647, ENSG00000267409, SNCG, ZNF45, ENSG00000274397, ACADL, AC132872.3, ENSG00000219703, AC092925.1, ENSG00000213128,
LINC01139, ENSG00000213783, KRT8P9, ATP7A, PSEN1, TNMD, ENSG00000226604, LOC124901409, EIF4BP2, NBEAL2, ENSG00000255910, EPC2, ENSG00000272911, LOC100130137, IQCA1-AS1, RNU6-1228P, CA7, LOC105376944, SH2B2, IGLJ4, ENSG00000223734, RNU6-1296P, MORC2-AS1, LINC00602, RN7SKP91,
ENSG00000250099, NPSR1-AS1, DISP3, CRAT, ENSG00000235811, KF456478.1, ENSG00000259050, DENND1A, TRBVB, ZNF17, MIR208B, ENSG00000278144, ENSG00000222895, VGF, ENSG00000267426, RPL30P3, MIR503, ENSG00000265693, LINC02253, ENSG00000231512, AC073325.1, AC027290.1, SPACA3, ACADM, AC021192.1,
RN7SL454P, LOC100419859, LINC01502, MTG1, ENSG00000257296, NRP1, AC015911.2, TRGV7, RPS4XP15, RAB3D, MAP1A, ENSG00000258897, ENSG00000229595, AC092546.1, RNU6-1276P, PRDM10, MIR7153, GALR1, GNA15-DT, ENSG00000267359, AC008781.3, ENSG00000254279, TRAPPC13P1, ENSG00000258402, ENSG00000267760,
SLC39A2, LOC105372988, LRIG3, ZNF678, LCEP4, SLC49A4, ENSG00000283171, ZNF549, SPTLC3, CA5BP1, AC096996.2, MIR486-2, CLASP1, FGD2, RNA5SP362, MIR4783, ENSG00000166530, RBM27-POU4F3, CD1A, AK3P4, OSBPL10-AS1, ENSG00000227077, ENSG00000235290, RPS11P7, IL6,
PREX1, MIR3135B, UCKL1-AS1, HMGB1P19, SFRP4, RNF187, SEMA5A, DDX52, NSUN5, UNC13A, HOOK3, AL355102.5, ZNF729, ENSG00000238178, RNU6-1250P, MIR124-3, AC111170.1, AF186192.1, GSK3A, NHERF2, EIF1AD, HIGD1C, AC124861.1, TRGC2, CLDN9,
PPARA, MBD3L1, OR11L1, SLC17A4, MAOB, AP000477.1, MIR5092, ENSG00000249209, ENSG00000254555, KLHDC7B-DT, SPINK1, ENSG00000261549, TLE4, ENSG00000270259, AC004801.6, OXER1, AXIN2, SLC16A12, MXD4, RPL34P21, LINC01734, AC141002.1, ZNF569, RAD54L2, HCG22,
KCNJ5, OSBPL7, NCKAP5L, RPS26P21, GSPT1, CDK5, MIDEAS, GREM1-AS1, AP000487.2, ENSG00000258090, PARP11, ENSG00000283440, COX10, MMP8, DCHS1, ENSG00000272762, RNA5SP371, GRP, TLN2, RNU1-58P, TBCB, GSC, LOC100129344, RNASET2, ARMCX2,
TRAJ11, HTATIP2, ENSG00000232296, NTRK1, LOC124903750, ADCY10P1, AC010333.1, RNU4-21P, ADARB2-AS1, SNORD70B, RNU6-951P, CYBC1, AC013565.3, LOC105370024, RN7SL50P, TMEM65, PWWP2B, ENSG00000245552, ENSG00000279586, RN7SKP276, GJB7, ENSG00000234060, SSB, AC126121.2, ENSG00000228283,
LRRC38, NRG2, ADGRE2, DTD1, LINC01708, ZNF528, ENSG00000260729, ENSG00000279394, DRD3, COMMD7, CLEC1B, MIOXP1, ENSG00000222439, AL139393.2, HOXB9, D2HGDH, LINC02388, CCNG1P1, ENSG00000267858, CASP2, DPYD-AS2, SNORD60, LOC101929270, TRAPPC3, ZNF425,
MAGEC2, ENSG00000228948, PDE6G, MIR6812, RNA5SP393, ENSG00000275387, ENSG00000259963, AKAP3, RNVU1-14, RPL6P13, RNVU1-31, EPN2, ENSG00000248546, RN7SL237P, ATOH8, CYP8B1, AP006621.4, SGSM1, SNORD24, AL356130.1, MAPK1, RNF5, MAST4, ENSG00000226822, AL355578.1,
BTG1, ACSM6, ENSG00000267778, GLRA1, ACSF3, LINC01304, FEZF1, AC008522.1, HSPA8P1, MRM1, ENSG00000220660, ENSG00000257303, SMARCAD1, Z95114.1, MOS, SDHAF3, LRP2, CYB561A3, MIR4525, KRTAP5-6, LINC02579, PNMA8B, AL512444.1, HEPH, OR8J3,
SEPTIN4, ULBP3, TPPP, AL137796.1, ENSG00000240524, CTPS2, CLASRP, SYNE2, ENSG00000269495, ZSWIM4, AL450468.2, IGLVV-58, ENSG00000224589, SORCS2, ENSG00000226056, TSLIG3B, NT5C1B, SNORD4A, ZNF311, ENSG00000251366, MIR6888, FBXO10, BNIP3P33, ZNF33B, ENSG00000270750,
TRIM26BP, AL157832.1, ENSG00000242953, ZMYND19, ENSG00000250592, RYR1, KBTBD4, ENSG00000278893, HPX, ENSG00000218175, AC114939.1, H3C5P, LINC00574, SMURF1, ENSG00000251520, MBOAT1, RNU7-19P, ENSG00000215197, MIR3662, GRAMD2A, ENSG00000260005, AC084706.1, RNASEH1, LINC01487, ENSG00000271625,
LOC124905166, CORO1A, AL157373.2, LAPTM5, TXNIP, PGAM4P2, ENSG00000255949, AC009108.3, AC011481.1, AC019349.1, GPAM, ENSG00000215094, POU3F2, ENO4, CNOT1, MPHOSPH6, LOC124904812, RPL31P7, INPP5B, TTL, XKR7, AC005609.2, AHSA1, TRGV11, ISM2,
LOC124900236, MIR1296, RBSN, B4GAT1, TAFA2, SNORD63, CUBNP1, FER1L4, CDCA4P1, HDHD5, CD6, SUMO3, KLLN, PRR15, UBE2V1P16, TMOD4, DST, ENSG00000259353, AC103949.1, ENSG00000277542, LHX9, LINC02167, ENSG00000255330, RCC2-AS1, AC114956.3,
ENSG00000258605, ENSG00000257411, LOC643381, KMT5C, ENSG00000215381, AL160006.1, KRT8P28, AGT, AC079466.2, SUGP2, ENSG00000268473, ENSG00000237252, AC026202.2, CORIN, AL356421.2, PSG5, LINC01508, ENSG00000277081, ENSG00000280852, ENSG00000216624, OR52H2P, VANGL2, THAP7, LOXHD1, CCDC166,
ENSG00000235298, NUDT16, ENSG00000205879, KRT23, U62317.3, ENSG00000236445, NT5C3A, UGCG, ENSG00000228056, FBRSL1, CALHM5, ENSG00000270024, EGLN2, RNU2-58P, AL031773.1, AC073517.1, PPIAP52, NCF2, ENTPD3, ENSG00000232908, HNRNPUL2, PAXIP1-DT, ENSG00000236152, LOC105371062, AF127577.1,
FBXO48, AC003035.2, ENSG00000270612, LINC02516, ZEB1-AS1, ZNF525, SPATA24, ATP23, ENSG00000237669, ENSG00000271196, LINC03052, ENSG00000254618, TOPAZ1, ENSG00000275630, AC006111.2, ENSG00000272710, CDC42EP1, GYG1, LOC100420053, LINC03023, ENSG00000234761, ENSG00000242062, RPS15A, SNORA19, LOC105372725,
ZNF385D, ENSG00000277967, VMA22, B4GALT5, FURIN, UBL4B, SIX2, ENSG00000151067, ENSG00000269037, ENSG00000259630, LINC01204, NMU, ARHGAP11B-DT, EXPH5, AC105935.1, LINC02947, MIR3651, LNCBRM, AL390254.1, MGST3, RIF1, ANKRD33, AVP, ENSG00000225496, AL669970.3,
ENSG00000280167, LINC00645, ENSG00000271309, LOC100128993, P2RY11, Z92544.2, ZNF654, CPNE5, ENSG00000252409, AC002401.1, AC090948.3, MRPS31, TBC1D24, ENSG00000213160, IGHV3-20, ENSG00000242908, AC003965.2, LOC100419977, C1QTNF1-AS1, CNN2, AC016027.1, UBALD2, CALHM4, ACE2-DT, BSN-DT,
ENSG00000233456, PAG1, LOC339666, ZKSCAN5, ENSG00000260479, ENSG00000257389, PDZRN4, LAMTOR5-AS1, SNTG2-AS1, VPS4B, TIGD1, SDK2-AS1, RIIAD1, RNU6-335P, LINC02043, ZNF71, ENSG00000254536, AC100801.1, ENSG00000259239, ENSG00000230860, VSTM2L, MPIG6B, CCR8, ENSG00000245261, UBR4,
LINC00954, IFNB1, AC016152.1, HBAP1, PTOV1-AS1, AC105020.2, AL365255.1, AC087292.1, TSKS, CST6, METTL26, RN7SL342P, SAT2, YBX1P7, OOEPP2, ENSG00000253173, RNU6-230P, RN7SL824P, ARFGAP1, RP1L1, SNRPBP1, AL159153.1, ENSG00000254633, CPEB1-AS1, MTCL3,
ENSG00000256717, RNA5SP44, ZNF347, MSC, CAGE1, ADAMTS3, ENSG00000234567, LOC100129527, HOXA11-AS, RN7SL262P, ENSG00000232487, KIF5C, DCTN4, RPL21P54, TFCP2L1, ENSG00000255552, NLRP7, LINC03013, ENSG00000219433, PDGFB, LOC124901861, AP005131.3, TRBV23-1, ENSG00000273297, LINC01524,
AC097534.1, ENSG00000264040, AP003680.1, RPS8P1, ETFDH, ACTG1, ENSG00000235912, FPGS, PENK, ENSG00000283332, AC020658.4, MRPL9, LOC105369187, RGPD2, AC090415.2, AL033384.1, LOC124907890, AOX1, ENSG00000232963, AC090607.5, LOC105375635, TRUB1, NKX3-2, LINC00901, AGPAT5,
ENSG00000256678, ARHGAP19-SLIT1, IGLJ7, AC011840.4, AC016722.1, CDCA2, RNU6-968P, SLITRK4, ENSG00000237557, DNAJC5, AL359091.3, ENSG00000270093, CASTOR2, LINC02367, ENSG00000215838, LINC01815, ENAM, FAM111A-DT, GRWD1, AL135902.2, ENSG00000229862, HTR5A, ENSG00000251118, ENSG00000220730, ENSG00000240520,
MORN2, ECE1-AS1, MIR3943, SH3BP5L, ENSG00000255965, AC015726.2, MIR1302-3, SAMD15, ENSG00000265401, SLC36A3, ENSG00000255409, BX323046.1, ENSG00000235151, POLE4P1, AQP1, TUBB4B, AC133634.1, KCNIP1-OT1, ENSG00000233143, AC009468.2, RNU6-259P, AC010486.3, TTC16, POLR2D, SYNGR2,
MX2, TFB1M, ENSG00000225905, TRMT61B, GJA8, MIR4726, IGHV1OR15-9, CNPY1, RPL36AP52, CLMB, HNF4A-AS1, RNU1-104P, ENSG00000221184, SLC9B2, XPO6, MYL7, LOC105372990, LINC00484, AL732323.1, PAXIP1, ENSG00000254855, PI4K2B, TNFSF13, ENSG00000279300, ENSG00000259424,
ENSG00000259121, AL139246.5, AC073842.1, CNOT11, ENSG00000230289, CFAP54, IP6K1, AC068205.2, LINC02949, ENSG00000248511, AC087612.1, AC069120.1, AL592464.2, TAF7, CYBRD1, FIBP, ENSG00000241695, AL133268.2, CSTP1, SNX8, ENSG00000232983, FBXL2, DNAJC28, AC136475.7, GAS2L1P2,
ADCY1, MTND2P11, SALL3, CCDC77, ETV5-AS1, CRY2, KLF4P1, MIR548D1, ZFX, EXTL1, GBE1, KIAA1328P1, ZFAND2A-DT, FAM187B, TRBJ2-2, AL139193.1, AC067969.2, CD38, DPH3P2, AC007993.2, AL445490.1, AL121989.1, DPY19L4P2, GAD1, AC097634.2,
AC130371.2, ENSG00000249406, ENSG00000266802, AC027277.2, ENSG00000219784, KRT33A, ENSG00000258989, SCRIB, ENSG00000274547, ENSG00000270533, DLGAP1-AS5, CFAP206, DNAJB1P2, ENSG00000280265, SETD1A, MBNL3, E2F2, RPL23AP18, CEP295, KRT18P25, USP54, MED16, ELOVL2-AS1, LINC01563, ENSG00000279076,
RN7SL362P, H1-4, AC239802.1, KLF15, ENSG00000257847, ENSG00000235847, RN7SL823P, H2BC17, MYO5B, LINC02040, ENSG00000255331, AC105180.1, YWHAZ, LSM11, BUD13, PTPA, ENSG00000240216, ENSG00000259132, BPIFB3, CFAP96, ENSG00000279827, ENSG00000254966, AC008056.1, GSN, ENSG00000280554,
ZC3H11B, DDX41, SIPA1L3, CFAP161, AC117386.2, CHODL, ENSG00000224337, ENSG00000226209, NRBP2, EIF2AP3, ENSG00000237831, TGFB2-OT1, TRIM11, ATF7-NPFF, ARVCF, PKP4-AS1, AC011462.3, ENSG00000226473, YES1, RNU7-30P, H3P45, TEX30, AC092653.1, AC244453.2, AARS1P1,
RNU6-1203P, LINC02226, AC115102.1, ENSG00000278077, MIR5000, AARD, BTD, NEK11, FGG, LINC01623, RN7SL111P, MTFR2, LINC02232, CUL4B, ENSG00000254735, ENSG00000212371, SAP18P3, PRR9, ENSG00000238029, SLC10A4, MANEA, PELP1, ENSG00000279686, ARL1, ENSG00000261303,
AL645608.8, CRYGC, AC016822.1, PNMA8C, SNORA41, ENSG00000213250, DDO, ISCA1, ZNF688, POU5F1, NMT2, TBKBP1, CIMIP2C, WDR76, AC013472.2, ENSG00000251137, CYB561, MTCH2, AL049840.3, ENSG00000264845, LOC124909446, ENSG00000223503, POLR3E, IQCF2, YWHAQP7,
RN7SL236P, LOC124901509, AC090971.1, LOC124904242, ZNF276-AS1, ENSG00000249157, ENSG00000255286, SNORD117, ENSG00000282413, ENSG00000281620, KISS1, CHST5, TSC22D1-AS1, MIR5581, NLRP6, SDHBP1, EIF1P5, AC027018.1, AL137127.1, IGFBP6, ENSG00000215790, TDRD6-AS1, ZKSCAN8P2, RPL17P22, UNCX,
SETD5, ENSG00000218976, ENSG00000242573, LOC100288123, AP001271.1, TERF2, AC092802.3, ENSG00000279329, ENSG00000257159, RPL7P50, LOC102723878, TMPRSS4, RPL18P12, SNRPGP8, ENSG00000263620, STATH, LINC01895, MTERF4, CHST15, LIG3, RASL10A, RNU6-161P, ANAPC4, ELFN2, ENSG00000269939,
C11orf68, ENSG00000225028, ENSG00000282960, DDX43P2, CAPNS2, AC074011.1, C13orf46, ENSG00000255823, ENSG00000244036, KIF26B, GPRASP1, LINC02983, AP003559.1, BARX1, MYT1, PYGL, AC003043.1, FMO1, MMP21, AL158166.1, ENSG00000259867, LAMB2, LINC01953, KNDC1, KIFAP3,
ENSG00000227968, H3P13, SEMA3A, THEMIS, ENSG00000267692, TKTL1, RBM47, DAP-DT, KIF5B, PABPC1L, AC115622.1, ATP5MFP7, AC055717.2, ENSG00000229182, ENSG00000196295, ENSG00000273701, ZNF671, PPM1D, NSMCE2, H1-1, LCN2, AC099343.2, AL162151.1, HADHAP1, MTATP6P20,
PRRC1, RNU6-384P, ENSG00000233018, APCDD1, VDAC1P13, SAP130, LINC02506, ENSG00000229259, GC, PXMP2, BAIAP2L2, SUSD2, RPL7AP74, UFD1, ENSG00000260932, CRISP1, TRAF3IP2-AS1, RPL21P29, NOP53, ENSG00000267174, ENSG00000254973, RNU6-1074P, H2AC12, RTN1, NHLRC4,
LOC105376034, LINC01140, GAR1, MIR3682, CCL13, NFKBIL1, SMIM30, MAK16, AC037459.2, AP006219.1, PKMYT1, ZNF559-ZNF177, ENSG00000249786, RPL21P110, AC093334.1, AC026401.3, RNU7-75P, HCCAT5, LINC00272, RASA4B, SMYD5, A4GNT, ADAMTSL3, ENSG00000274127, LINC00632,
RNU6-1162P, LOC100128334, TNFRSF11B, GRK3, ENSG00000279930, PKP3, MIR4666A, BAHCC1, ENSG00000233996, ADARB1, CSRP2, DGAT2L7P, CFAP69, ENSG00000233211, CIDEB, C1QTNF8, IDH1, TRAK2, MIR99AHG, ENSG00000275673, RPL23AP41, ENSG00000256262, NXF4, ENSG00000274562, RPL23AP92,
ENSG00000276179, SLC16A7, C6orf15, ENSG00000235105, EMC7, ENSG00000259086, MTNAP1, SNORD115-13, LINC01644, ENSG00000242531, USB1, IL19, ENSG00000279822, RNU6-836P, ENSG00000279794, RBBP8NL, PTP4A3, ENSG00000281370, GATAD2A, ENSG00000249290, SRGAP2B, DTL, PRX, CARD19, AC007375.3,
AC025580.3, LINC02149, KIR2DL3, RN7SL605P, LINC01964, TAAR9, MYLK3, THEM6, GATAD2B, RN7SL666P, ERICH6B, GACAT1, MIR548AE2, RNU1-101P, CSF1R, CEMIP2, AL138808.1, LOC100288803, TRGVB, MAGEE2, ENSG00000271048, AC009139.2, COP1, RNU6-367P, SUPT16HP1,
HDDC3, ZBTB25, SENP5, ENSG00000230703, RPL23AP75, DENND3, SNORA70F, HID1, FEM1AP3, RNA5SP257, ENSG00000279748, ANKRD30B, RNU5E-7P, CLEC9A, LINC02264, STAG2, NCOA5, ENSG00000243930, ITPKC, LINC01874, ENSG00000177776, CTF1, MIR3938, MIR3170, SS18L2,
AC104532.2, ENSG00000253257, CCNO-DT, TUBB, SLC66A1LP, ENSG00000261431, SCAPER, LINC01353, UBE2S, SNTA1, FAM227A, TLE5, CRYBG3, ENSG00000227028, RASSF8, KIAA0930, FUT6, LINC01251, RN7SKP9, RN7SL391P, RNA5SP273, C2orf76, AC011462.2, LINC00676, EXOSC5,
NRAD1, ENSG00000269021, NRXN3, RAB5IF, IGLV1-40, RN7SL802P, ENSG00000279808, ZNF571, ZSCAN5A-AS1, WDR35-DT, RPS13P6, BRD7, ENSG00000236591, AC010261.1, ENSG00000280223, LOC124903092, MTCO2P17, EPHA5-AS1, FAM86C2P, POLD4, SNRPA, CTSL, ENSG00000256276, RNU6-1122P, AC006042.4,
AL451064.1, ENSG00000259430, AP1G1, ENSG00000237804, GOLGA6A, UBE2Q1-AS1, LOC100422637, CFAP144P1, LINC01686, ENSG00000250341, ENSG00000259864, SPEG, RPS3AP29, AL139350.1, ENSG00000279086, ENSG00000206832, AC002094.4, ADAMTS18, RPS25P7, ABR, CXCL12, TRCR1, ENSG00000215572, DYRK4, ENSG00000272374,
GLYATL1, PCDHA2, RNU6-655P, RN7SL291P, ENSG00000250129, ENSG00000264350, ENSG00000280130, AL356740.3, ENSG00000202216, ENSG00000214759, ENSG00000259635, AL139118.1, MXRA5, RPSAP1, IGHV1OR21-1, PUDPP3, ENSG00000266520, ENSG00000254522, FAM180A, MIR4804, AC051649.1, RNU4-64P, AL592466.1, AC010445.1, ENSG00000268434,
C5AR2, ITIH5, AC022306.3, SLC16A5, TIFA, CXCL16, IL4, STYK1, L34079.3, REEP5, RNU6-1281P, PRKY, CNST, SPMIP6, TMLHE, CREBZF, RNU2-36P, ENSG00000196741, ENSG00000218213, RRBP1, RNU6-835P, AC021594.1, ENSG00000259560, PCSK1N, SVOPL,
LINC01436, ENSG00000258628, TMEM14A, ENSG00000229162, AL035415.1, AL583722.2, ENSG00000267335, KDM1B, BLTP3B-DT, LINC01845, ENSG00000259475, ENSG00000152926, SERINC5, ENSG00000238166, GRHL1, IL23A, CROCCP3, SNORA81, ENSG00000233847, LINC02047, AGGF1P7, AC027514.2, ENSG00000270702, ENSG00000200895, C5orf58,
C12orf42, RNA5SP224, GRIP2, AC105390.1, ENSG00000230515, ENSG00000279420, ENSG00000225292, BMP4, LINC02756, ENSG00000237451, ENSG00000216519, TRBJ1-6, ENSG00000258925, RPS2, ENSG00000224685, ATP4B, SLU7, ADPGK-AS1, PDE8A, NRGN, KLF7, DNAAF19, CCL3-AS1, ENSG00000278863, ENSG00000213711,
ENSG00000230294, THAP10, TNPO2, AC011374.2, MIR4421, MIGA1, ENSG00000267736, DSG3, LINC02285, MIER2, TRMT10B, LARP7P4, GPBP1, PLCD3, TEX48, MYBPC2, NUTM1, IRGM, MYL6B-AS1, ENSG00000224563, RNY1P11, ENSG00000235911, LINC02471, FAM222B, PGC,
ENSG00000247311, C8orf34, BMS1P4-AGAP5, ENSG00000265574, ENSG00000212572, ZNF227, SMARCE1P1, RNU6-744P, ASCL3, ENSG00000276892, LINC02954, ZMAT4, TRUB2, TCEAL1, RHOG, NPPA-AS1, SLC1A3-AS1, PLEKHG2, ENSG00000214559, ATAD2, ENSG00000258457, ECHDC3, LINC01787, ENSG00000248873, ACP3,
CREB3L3, PDE6D, ENSG00000258743, AL390866.1, ENSG00000233891, SCAP, DTD2, JAG1, CEP126, KRT8P3, LINC02363, RABIF, LOC100130548, PIR, PTPRE, AC016597.2, LINC02828, ENSG00000174325, AC233266.2, ENSG00000237953, LITAFD, RN7SKP193, ENSG00000275121, VN1R1, WDR38,
GUCY2D, ENSG00000263369, BCAS3, RNU6-237P, HNRNPA3P8, TSN, CAAP1, RNU6-950P, ZNF300, TUSC2, ENSG00000216425, AC136475.2, LAMB4, MTMR9P1, LINC01497, RPS6P1, LINC02067, TUBE1, KHDC4, ENSG00000246263, RNA5SP283, AL109763.1, EHBP1-AS1, MRTFA, AL359697.1,
ENSG00000278933, RNA5SP302, AC011333.1, INTU, TRIM51, ENSG00000273571, SMYD2, IL36RN, ZNF70, RPL21P86, LINC02023, SAFB, TRPM8, ENSG00000211678, HAGHL, ENSG00000242849, AL161668.4, AC113189.3, EME1, RPS20P20, GLULP4, ENSG00000230385, LOC105375638, ATP7BP1, STIM1-AS1,
SNORD13, KCNAB1-AS2, AC007036.3, ENSG00000238279, RPL21P100, RAVER1, ENSG00000275945, LOC124904072, TIMELESS, ENSG00000258224, AC107021.2, IGHV3-30, AC113146.1, ZSCAN30, AC020663.3, GRK2, ENSG00000283494, IMMP1LP3, RNU6-567P, RNU6-788P, ATP6V1B1-AS1, ENSG00000250354, ENSG00000248015, LOC124900559, AL031595.3,
GH1, TUBA3D, ENSG00000253535, MIR6877, ENSG00000268575, ARPC2, GRB7, ENSG00000253428, ENSG00000227175, AC008567.2, ENSG00000282111, ENSG00000224459, MIR3908, FAN1, ENSG00000251495, MTLN, ENSG00000257275, FRA10AC1, ENSG00000253893, IQGAP2, ELOBP1, SAPCD2, RNA5SP484, ENSG00000283224, ZNRF3,
AP003718.1, USP44, ENSG00000252787, ENSG00000228933, LINC02011, NEUROD1, AL355581.1, ENSG00000256950, DHX15, ENSG00000258982, DCAF4L1, PTDSS1, ENSG00000251583, ENSG00000237118, LOC105375924, UBTD1, ENSG00000271219, RNU5B-1, BCAM, ENSG00000198211, LOC100130801, ENSG00000278958, AC009229.1, ENSG00000262583, FOXE1,
ATP5MFP1, AC006027.1, RPAP2, MMP24, RNA5SP303, AC026202.3, GPR79P, RGPD4-DT, F13A1, FAM204A, LOC124900557, AC097501.1, SOX15, ENSG00000244295, PCIF1, MMP12, PIF1, ENSG00000233333, HEATR5A, AC010632.1, AC104184.1, SEMA6B, ENSG00000272647, TBC1D19, RN7SKP113
